Organism: Macaca mulatta
Source: Gene Ontology annotations
Aspect: biological process
Evidence codes: IBA biological aspect of ancestor; IEA electronic annotation

Genes annotated directly (3):
- PHACTR1 (phosphatase and actin regulator 1): involved in, IEA; IBA
- ITGB5 (integrin subunit beta 5): involved in, IEA; IBA
- FAM171A1 (family with sequence similarity 171 member A1): involved in, IBA; IEA

Genes annotated directly: involved in, IEA (10):
KCTD13, RHOA, SRC, LUZP1, TNFAIP1, MYL9, CUL3, ARRB1, FHDC1, ZYX

GO term: stress fiber assembly
The aggregation, arrangement and bonding together of a set of components to form a stress fiber. A stress fiber is a contractile actin filament bundle that consists of short actin filaments with alternating polarity.
Identifier: GO:0043149
Parent terms: is a contractile actin filament bundle assembly; is a actomyosin structure organization
